# Zlotogora syndrome

Organism: Homo sapiens
Source: Enrichr library Rare Diseases AutoRIF Gene Lists
Set type: genes associated with a disease
Resource: https://amp.pharm.mssm.edu/geneshot/

Genes (19):
- COL11A1 (collagen type XI alpha 1 chain)
- TP63 (tumor protein p63)
- GAN (gigaxonin)
- NECTIN1 (nectin cell adhesion molecule 1)
- IDS (iduronate 2-sulfatase)
- NPHS1 (NPHS1 adhesion molecule, nephrin)
- KRT85 (keratin 85)
- PAX3 (paired box 3)
- KCNK9 (potassium two pore domain channel subfamily K member 9)
- COIL (coilin)
- GRHL2 (grainyhead like transcription factor 2)
- ARSA (arylsulfatase A)
- COL2A1 (collagen type II alpha 1 chain)
- PRCD (photoreceptor disc component)
- PMP22 (peripheral myelin protein 22)
- HOXC13 (homeobox C13)
- KRT74 (keratin 74)
- FOXL2 (forkhead box L2)
- ERCC8 (ERCC excision repair 8, CSA ubiquitin ligase complex subunit)
